# SMAD4 (SMAD family member 4)

Organism: Homo sapiens
Source: TFLink, small-scale evidence

Targets (64):
- COL7A1 (collagen type VII alpha 1 chain): chromatin immunoprecipitation assay, inferred by curator [GTRD, ReMap, TFactS_via_DoRothea, TRED, TRRUST]; PMID 29126285, 9582342, 22761861, 27924024, 17202159, 29087512 and 1 more
- TNC (tenascin C): chromatin immunoprecipitation assay, inferred by curator [GTRD, ReMap, TFactS_via_DoRothea, TRED, TRRUST]; PMID 29126285, 22761861, 27924024, 15001984, 17202159, 29087512
- ART4 (ADP-ribosyltransferase 4 (inactive) (Dombrock blood group)): chromatin immunoprecipitation assay, inferred by curator [GTRD, TRED]; PMID 27924024, 17202159
- APOC3 (apolipoprotein C3): chromatin immunoprecipitation assay, inferred by curator [GTRD, TFactS_via_DoRothea, TRRUST]; PMID 22761861, 10995777, 29087512, 27924024
- CDKN2B (cyclin dependent kinase inhibitor 2B): chromatin immunoprecipitation assay, inferred by curator [GTRD, IntAct_via_DoRothEA, KEGG_via_DoRothEA, TRED, TRRUST]; PMID 24234451, 27899662, 27924024, 21297662, 17202159, 29087512 and 1 more
- AKR1B1 (aldo-keto reductase family 1 member B): chromatin immunoprecipitation assay, inferred by curator [GTRD, TRED]; PMID 27924024, 17202159
- TNFRSF11B (TNF receptor superfamily member 11b): chromatin immunoprecipitation assay, inferred by curator [GTRD, ReMap, TFactS_via_DoRothea]; PMID 29126285, 22761861, 11451955, 27924024
- FBXO32 (F-box protein 32): chromatin immunoprecipitation assay, inferred by curator [GTRD, TRRUST]; PMID 20065949, 29087512, 27924024
- APOB (apolipoprotein B): chromatin immunoprecipitation assay, inferred by curator [GTRD, TRED]; PMID 27924024, 17202159
- ANKRD1 (ankyrin repeat domain 1): chromatin immunoprecipitation assay, inferred by curator [GTRD, TFactS_via_DoRothea]; PMID 22761861, 27924024, 11139470
- ZNF823 (zinc finger protein 823): chromatin immunoprecipitation assay, inferred by curator [GTRD, TRRUST]; PMID 29087512, 12754205, 27924024
- VIP (vasoactive intestinal peptide): chromatin immunoprecipitation assay, inferred by curator [GTRD, TRED]; PMID 27924024, 17202159
- AR (androgen receptor): inferred by curator [TRED]; PMID 17202159
- ETS1 (ETS proto-oncogene 1, transcription factor): chromatin immunoprecipitation assay, inferred by curator [GTRD, TRED]; PMID 27924024, 17202159
- EPO (erythropoietin): chromatin immunoprecipitation assay, inferred by curator [GTRD, TFactS_via_DoRothea, TRED, TRRUST]; PMID 22761861, 27924024, 14741200, 17202159, 29087512
- FSTL3 (follistatin like 3): chromatin immunoprecipitation assay, inferred by curator [GTRD, TRED, TRRUST]; PMID 11571638, 17202159, 29087512, 27924024
- EDN1 (endothelin 1): chromatin immunoprecipitation assay, inferred by curator [GTRD, TRED]; PMID 27924024, 17202159
- CDKN1A (cyclin dependent kinase inhibitor 1A): chromatin immunoprecipitation assay, inferred by curator [GTRD, IntAct_via_DoRothEA, KEGG_via_DoRothEA, TFactS_via_DoRothea, TRED, TRRUST]; PMID 24234451, 27899662, 15084259, 22761861, 11786386, 27924024 and 3 more
- ZFP36 (ZFP36 zinc finger CCCH-type): chromatin immunoprecipitation assay, inferred by curator [GTRD, ReMap, TFactS_via_DoRothea, TRED, TRRUST]; PMID 12754205, 29126285, 22761861, 27924024, 17202159, 29087512
- AHR (aryl hydrocarbon receptor): chromatin immunoprecipitation assay, inferred by curator [GTRD, TFactS_via_DoRothea, TRRUST]; PMID 27924024, 29087512, 22761861, 11259615
- CCN1 (cellular communication network factor 1): chromatin immunoprecipitation assay, inferred by curator [GTRD, ReMap, TFactS_via_DoRothea]; PMID 22761861, 16616811, 29126285, 27924024
- SERPINE1 (serpin family E member 1): chromatin immunoprecipitation assay, inferred by curator [GTRD, KEGG_via_DoRothEA, TRED, TRRUST]; PMID 27899662, 27924024, 9765209, 17202159, 29087512
- DOK1 (docking protein 1): chromatin immunoprecipitation assay, inferred by curator [GTRD, TRED]; PMID 27924024, 17202159
- BTRC (beta-transducin repeat containing E3 ubiquitin protein ligase): chromatin immunoprecipitation assay, inferred by curator [GTRD, TRED, TRRUST]; PMID 17202159, 29087512, 27924024, 14988407
- PTGS2 (prostaglandin-endoperoxide synthase 2): chromatin immunoprecipitation assay, inferred by curator [GTRD, ReMap, TRED]; PMID 29126285, 27924024, 17202159
- TIMP3 (TIMP metallopeptidase inhibitor 3): chromatin immunoprecipitation assay, inferred by curator [GTRD, TFactS_via_DoRothea]; PMID 22761861, 18471442, 27924024
- SELENOP (selenoprotein P): chromatin immunoprecipitation assay, inferred by curator [GTRD, TFactS_via_DoRothea]; PMID 11568450, 22761861, 11733012, 27924024
- CTNNB1 (catenin beta 1): chromatin immunoprecipitation assay, inferred by curator [GTRD, TRED]; PMID 27924024, 17202159
- MYC (MYC proto-oncogene, bHLH transcription factor): chromatin immunoprecipitation assay, inferred by curator [FANTOM4_via_DoRothEA, GTRD, KEGG_via_DoRothEA, ReMap, TRRUST]; PMID 29126285, 27899662, 17132729, 20211142, 27924024, 29087512
- JUN (Jun proto-oncogene, AP-1 transcription factor subunit): chromatin immunoprecipitation assay, inferred by curator [GTRD, TFactS_via_DoRothea, TRED, TRRUST]; PMID 10022869, 22761861, 27924024, 17202159, 29087512
- BGN (biglycan): inferred by curator [TRED]; PMID 17202159
- TGFB1 (transforming growth factor beta 1): chromatin immunoprecipitation assay, inferred by curator [GTRD, TRED, TRRUST]; PMID 17202159, 21968601, 29087512, 27924024
- NKX2-5 (NK2 homeobox 5): inferred by curator [IntAct_via_DoRothEA, TRED]; PMID 17202159, 24234451, 19736317
- EPX (eosinophil peroxidase): inferred by curator [TRED, TRRUST]; PMID 17202159, 29087512, 14741200
- GLI1 (GLI family zinc finger 1): chromatin immunoprecipitation assay, inferred by curator [GTRD, TRRUST]; PMID 29087512, 27924024, 24739390
- GADD45B (growth arrest and DNA damage inducible beta): chromatin immunoprecipitation assay, inferred by curator [GTRD, ReMap, TRED]; PMID 29126285, 27924024, 17202159
- HNF4A (hepatocyte nuclear factor 4 alpha): chromatin immunoprecipitation assay, inferred by curator [GTRD, TRED]; PMID 27924024, 17202159
- MET (MET proto-oncogene, receptor tyrosine kinase): chromatin immunoprecipitation assay, inferred by curator [GTRD, TFactS_via_DoRothea]; PMID 27924024, 22761861, 15339794
- UCP2 (uncoupling protein 2): chromatin immunoprecipitation assay, inferred by curator [GTRD, TRRUST]; PMID 21935467, 29087512, 27924024
- CLDN1 (claudin 1): chromatin immunoprecipitation assay, inferred by curator [GTRD, TFactS_via_DoRothea]; PMID 22761861, 17308096, 27924024
- AREG (amphiregulin): chromatin immunoprecipitation assay, inferred by curator [GTRD, TRED]; PMID 27924024, 17202159
- CCL2 (C-C motif chemokine ligand 2): inferred by curator [TRED]; PMID 17202159
- POR (cytochrome p450 oxidoreductase): chromatin immunoprecipitation assay, electrophoretic mobility shift assay, inferred by curator [GTRD, HTRI, TRRUST]; PMID 21393444, 22900683, 29087512, 27924024
- DACH1 (dachshund family transcription factor 1): inferred by curator [TRED, TRRUST]; PMID 17202159, 29087512, 14525983
- IHH (Indian hedgehog signaling molecule): inferred by curator [TFactS_via_DoRothea, TRED]; PMID 17202159, 22761861, 14981086
- NKX2-1 (NK2 homeobox 1): chromatin immunoprecipitation assay, inferred by curator [GTRD, TRED]; PMID 27924024, 17202159
- HP (haptoglobin): chromatin immunoprecipitation assay, inferred by curator [GTRD, TRRUST]; PMID 27924024, 29087512, 11331273
- FOXH1 (forkhead box H1): inferred by curator [TRED]; PMID 17202159
- ALPI (alkaline phosphatase, intestinal): inferred by curator [TFactS_via_DoRothea]; PMID 22761861, 17290010
- TBX6 (T-box transcription factor 6): chromatin immunoprecipitation assay, inferred by curator [GTRD, IntAct_via_DoRothEA]; PMID 24234451, 27924024, 19736317
- SMAD6 (SMAD family member 6): chromatin immunoprecipitation assay, inferred by curator [GTRD, ReMap, TRED]; PMID 29126285, 27924024, 17202159
- BGLAP (bone gamma-carboxyglutamate protein): electrophoretic mobility shift assay, inferred by curator [HTRI, TFactS_via_DoRothea, TRRUST]; PMID 22761861, 29087512, 22900683, 11278818
- CCNG2 (cyclin G2): chromatin immunoprecipitation assay, inferred by curator [GTRD, IntAct_via_DoRothEA]; PMID 21532621, 27924024, 24234451
- TNNC1 (troponin C1, slow skeletal and cardiac type): inferred by curator [TRED]; PMID 17202159
- TIMP1 (TIMP metallopeptidase inhibitor 1): chromatin immunoprecipitation assay, inferred by curator [GTRD, TRED]; PMID 27924024, 17202159
- ESR1 (estrogen receptor 1): inferred by curator [TRED]; PMID 17202159
- SMAD7 (SMAD family member 7): chromatin immunoprecipitation assay, electrophoretic mobility shift assay, inferred by curator [FANTOM4_via_DoRothEA, GTRD, HTRI, IntAct_via_DoRothEA, KEGG_via_DoRothEA, ReMap, TFactS_via_DoRothea, TRRUST]; PMID 10753944, 10823886, 29126285, 24234451, 27899662, 10843994 and 9 more
- GAST (gastrin): inferred by curator [TFactS_via_DoRothea]; PMID 15292219, 22761861, 16139800
- BCL2 (BCL2 apoptosis regulator): inferred by curator [TRRUST]; PMID 29087512, 24739390
- FSHB (follicle stimulating hormone subunit beta): inferred by curator [TFactS_via_DoRothea, TRED]; PMID 17202159, 22761861, 12554780
- RUNX1T1 (RUNX1 partner transcriptional co-repressor 1): chromatin immunoprecipitation assay, inferred by curator [GTRD, ReMap, TRRUST]; PMID 21540640, 29087512, 29126285, 27924024
- BAMBI (BMP and activin membrane bound inhibitor): chromatin immunoprecipitation assay, inferred by curator [GTRD, ReMap, TFactS_via_DoRothea, TRRUST]; PMID 29126285, 15240101, 22761861, 27924024, 29087512
- PTHLH (parathyroid hormone like hormone): chromatin immunoprecipitation assay, inferred by curator [GTRD, TFactS_via_DoRothea, TRED]; PMID 17202159, 11590145, 22761861, 27924024
- SKIL (SKI like proto-oncogene): chromatin immunoprecipitation assay, inferred by curator [GTRD, ReMap, TRRUST]; PMID 22674574, 29087512, 29126285, 27924024
